epididymosome
Rattus norvegicus, Gene Ontology annotations

A microvesicle of the epididymal fluid, from which spermatozoa acquire membrane proteins.

Identifier: GO:0098875
Parent terms: is a microvesicle
Aspect: cellular component
Evidence codes: IDA direct assay

Genes annotated directly (1):
- Ppfia3 (PPFI scaffold protein A3): located in, IDA PMID:23124857
